# calcium-activated cation channel activity

Organism: Xenopus tropicalis
Source: Gene Ontology annotations
Aspect: molecular function
Evidence codes: IBA biological aspect of ancestor; IEA electronic annotation

Enables the transmembrane transfer of an inorganic cation by a channel that opens when a calcium cation has been bound by the channel complex or one of its constituent parts.

Genes annotated directly (6):
- tmem63c (transmembrane protein 63C): enables, IEA; IBA
- tmem63b (transmembrane protein 63B): enables, IEA; IBA
- ano6 (anoctamin 6): enables, IBA
- trpm4 (transient receptor potential cation channel, subfamily M, member 4): enables, IBA
- tmem63a (transmembrane protein 63A): enables, IEA; IBA
- ano10 (anoctamin 10): enables, IBA

Further genes annotated to more specific terms (11):
- kcnn2 (potassium channel, calcium activated intermediate/small conductance subfamily N alpha, member 2)
- kcnmb3 (potassium channel subfamily M regulatory beta subunit 3)
- pkd2l1 (polycystic kidney disease 2-like 1)
- kcnn4 (potassium channel, calcium activated intermediate/small conductance subfamily N alpha, member 4)
- kcnmb2 (potassium channel subfamily M regulatory beta subunit 2)
- kcnn3 (potassium calcium-activated channel subfamily N member 3)
- kcnma1 (potassium calcium-activated channel subfamily M alpha 1)
- kcnmb4 (potassium channel subfamily M regulatory beta subunit 4)
- kcnmb1 (potassium channel subfamily M regulatory beta subunit 1)
- kcnn1 (potassium channel, calcium activated intermediate/small conductance subfamily N alpha, member 1)
- LOC101730557 (small conductance calcium-activated potassium channel protein 3)

Identifier: GO:0005227
Synonyms: calcium activated cation channel activity
Parent terms: is a monoatomic ion-gated channel activity; is a ligand-gated monoatomic cation channel activity
Child terms with annotated genes: calcium-activated potassium channel activity (11)
